Therapeutic Target Database, literature-reported target

Drugs by highest clinical status
Investigative: PMID24900538C2c (inhibitor)

Function: Catalytic subunit of the phosphorylase b kinase (PHK), which mediates the neural and hormonal regulation of glycogen breakdown (glycogenolysis) by phosphorylating and thereby activating glycogen phosphorylase. May regulate glycogeneolysis in the testis. In vitro, phosphorylates PYGM (By similarity).
EC number: EC 2.7.11.19
Synonyms: Phosphorylase kinase subunit gamma-2; Phosphorylase b kinase gamma catalytic chain, liver/testis isoform; PSK-C3; PHK-gamma-T; PHK-gamma-LT
Gene: PHKG2
Target: Phosphorylase kinase testis gamma 2 (PHKG2)
